Organism: Homo sapiens
Source: Harmonizome dataset Reactome Pathways 2014
Set type: pathway

Genes (23):
APEX1 DNA2 FEN1 LIG1 PCNA POLA1 POLA2 POLD1 POLD2 POLD3 POLD4 POLE POLE2 PRIM1 PRIM2 RFC1 RFC2 RFC3 RFC4 RFC5 RPA1 RPA2 RPA3

Set: Telomere C-strand (Lagging Strand) Synthesis
Link: http://www.reactome.org/PathwayBrowser/#/R-HSA-174417
